SPATA9 (Homo sapiens): relations recorded in curated interaction databases

SPATA9 interacts with KTN1 (IntAct/BioGRID) [PMID 30021884]; PSMD14 (BioGRID) [PMID 30745168].